Set: Phenylpropanolamine
Species: Homo sapiens
Database: Enrichr library IDG Drug Targets 2022
Set type: protein targets of a drug or compound
Resource: https://drugcentral.org/

Genes (11):
- ADRA1A (adrenoceptor alpha 1A)
- ADRA1B (adrenoceptor alpha 1B)
- ADRA1D (adrenoceptor alpha 1D)
- ADRA2A (adrenoceptor alpha 2A)
- ADRA2B (adrenoceptor alpha 2B)
- ADRA2C (adrenoceptor alpha 2C)
- CHRM1 (cholinergic receptor muscarinic 1)
- HTR7 (5-hydroxytryptamine receptor 7)
- KCNH2 (potassium voltage-gated channel subfamily H member 2)
- SLC6A2 (solute carrier family 6 member 2)
- SLC6A3 (solute carrier family 6 member 3)
